# pre-miRNA binding

Organism: Macaca mulatta
Source: Gene Ontology annotations
Aspect: molecular function
Evidence codes: IEA electronic annotation

Binding to a precursor microRNA (pre-miRNA) transcript, a stem-loop-containing precursor of microRNA.

Genes annotated directly (5):
- PRKRA (protein activator of interferon induced protein kinase EIF2AK2): enables, IEA
- DICER1 (dicer 1, ribonuclease III): contributes to, IEA
- XPO5 (exportin 5): enables, IEA
- TRUB1 (TruB pseudouridine synthase family member 1): enables, IEA
- TARBP2 (TARBP2 subunit of RISC loading complex): enables, IEA | contributes to, IEA

Identifier: GO:0070883
Synonyms: pre-microRNA binding; precursor microRNA binding
Parent terms: is a RNA binding
